Organism: Mus musculus
Source: Gene Ontology annotations
Aspect: cellular component
Evidence codes: IEA electronic annotation; ISO sequence orthology; ISS sequence or structural similarity

Genes annotated directly (1):
- Azin2 (antizyme inhibitor 2): located in, ISS; ISO; IEA

Further genes annotated to more specific terms (1):
- Gnrh1 (gonadotropin releasing hormone 1)

GO term: granular vesicle
A cytoplasmic membrane-bounded vesicle of varying size, but usually larger than 45 nm, with an electron dense granular core, found in noradrenergic and peptidergic cells.
Identifier: GO:1990005
Parent terms: is a cytoplasmic vesicle
Child terms with annotated genes: neurosecretory vesicle (1)
